Transcription factor: MYCL (MYCL proto-oncogene, bHLH transcription factor)
Species: Homo sapiens
Database: ChEA3 tissue library, lymphatic
Content: genes co-expressed with the factor in samples of this tissue

Co-expressed genes (299):
GPR15LG, DHRS2, FREM2, RP11-601H16.1, SLC39A2, CTC-339O9.2, FZD5, KRT20, GUCA2A, CTD-2269E23.3, RP11-84C10.1, CFAP47, PTPRR, AL022344.2, HAVCR1, S100G, CRH, PRLR, FAHD2P1, CYCSP6, RP11-184J23.2, ACE2, TDRD1, AP000705.6, CST6,
SOX14, RP11-138C24.2, RP11-42L13.3, HOXA13, PLA2G2F, AC008132.14, ZNF619P1, PCDH10, MBNL3, ZNF486, PSORS1C2, CYP4Z2P, CHIAP3, SCNN1G, ADGRF4, CYP2J2, SACK1B, ASIC5, HYAL6P, CEACAMP5, RP3-377O6.2, MAGEA5P, AC091492.2, SP6, C7orf33,
RP11-536C10.26, UPK1B, RP11-959I15.1, CHCHD3P2, RP11-100E13.3, RP11-643A5.1, ELF5, NIPA2P2, RP11-557C9.1, RP4-591B8.3, TRIM33, PSCA, HMGCS2, ATG3P1, TOX3, RP11-30B1.1, DLGAP1, AMOT, CTD-2542C24.14, PADI3, ANGPT4, ACOX1, FERMT1, RP11-143H17.1, NBPF22P,
RPL7L1P2, RP11-42L13.2, CTD-2299E8.1, CTC-559E9.13, BMP3, TRHDE, DENND4C, GRHL1, NIPAL1, NEBL, IGFBP3, ACER2, CTD-2138O14.1, VSIG2, TMEM229A, OR7E4P, VGLL1, FAM8A4P, CDH1, PPARG, NOP56P2, RP11-56H7.2, NECTIN4, UPK3A, SKP2,
GFPT1, NPPB, ADAM10, PTPRM, NF1P11, BNIP3P24, RP11-472F14.4, SOWAHB, SYT16, MAGEA8, NFYAP1, PLEKHG6, CCNYL2, R3HDM2P1, RP11-98E6.1, GRHL3, CERS3, AC024067.1, RP11-288C17.3, FSCB, SLC38A4, PKHD1, SLC30A2, FXYD3, NF1P4,
ISM2, NET1, RP11-288C17.1, FMO9P, MDM2, SLC7A15P, HCAR1, SPINT1, IGSF3, RP11-108N13.1, SLC11A2, OLR1, CDCA4P4, ATP12A, CHIA, DNMT3B, RP5-862P8.2, KCNK5, DPRX, RP13-157F18.2, ITGB6, RP11-1217F2.22, SEPTIN8, QSER1, CTB-167G5.6,
SPAM1, CIMAP3, LRRC19, CD24, PPM1H, RPL31P20, HSPD1P6, ELF3, BNIP3P16, HSD3B1, GATM, ERBB3, PKD1L1, RP5-1173P7.1, TASOR2, EVPL, ZNF91, PITX2, MAN1A2, SLC52A3, RP11-614F17.1, GPR78, TMEM45B, MTND1P21, RPS20P23,
RP11-611O2.6, SYTL5, MRPL57P1, MORF4L1P7, GLDC, CLDN4, NHLH2, RPL7P29, AC000041.8, RP11-407N17.3, TFRC, ZNF732, FLRT3, ACSM3, CTD-2533G20.1, CGN, LSP1P3, GPLD1, EDA2R, AC104451.2, TOMM34, SFTA2, SOWAHC, PGCKA1, AMMECR1LP1,
C1QTNF3, PTPN21, CD46, GABRE, MIA2, UPK3B, HMGB1P16, AC009310.1, HSPE1P11, AXDND1, DNAJC3, AC005229.5, MKRN5P, PTPN20CP, RP11-777B9.5, GAREM1, NPY4R2, GPAM, MED15P1, FAT1, ZDHHC20, NHERF4, CPAMD8, OR7E62P, PPP1R3C,
MIX23P3, FAM13A, PPP6R3, AP001425.14, PEX13, MTND4P4, ARF1P3, RPL5P16, SUMO2P2, BICDL2, F11R, UGGT2, SMARCA1, THBS2, BRINP2, SLC5A3, CDS1, BSNDP1, UNC13C, PM20D1, SLC23A2, RP11-384L8.2, RP4-789D17.4, GUSBP12, AP000705.8,
VEGFA, NDUFS5P4, CTD-2046J7.1, NDUFS5P1, MDFI, TBX3, ANO6, NF1, VGLL3, RP11-174N3.4, KRT24, ATP7B, LIPG, ADGRA3, TNNC1, NECTIN1, MTND4P5, ARID3A, FGFR3, EPCAM, PLS1, DAPK1, REN, RP11-708J19.3, AC002075.3,
OR5AC4P, KB-1073A2.1, FNDC3B, MTAP, CTTNBP2, MRGPRX1, RP11-575G13.2, DMXL2, FAM3B, ARSDP1, PRSS22, DSCR4, FYTTD1P1, SKIL, TSC22D2, ENTPD5, LRATD1, ITPRIPL2, NUDT19P5, UQCRHP2, MNS1, ITGAV, NIPAL4, SPINK1
